# RNA polymerase II transcription regulator complex

Organism: Nakaseomyces glabratus CBS 138
Source: Gene Ontology annotations
Aspect: cellular component
Evidence codes: IEA electronic annotation

A transcription factor complex that acts at a regulatory region of a gene transcribed by RNA polymerase II.

Genes annotated directly (2):
- AP1: part of, IEA
- SKN7 (kinase-regulated stress-responsive transcription factor SKN7): part of, IEA

Further genes annotated to more specific terms (4):
- CAGL0L00297g
- CAGL0F07381g
- ANC1
- CAGL0J07106g

Identifier: GO:0090575
Parent terms: is a transcription regulator complex; is a nuclear protein-containing complex
Child terms with annotated genes: transcription factor TFIID complex (3); transcription factor TFIIA complex (1); transcription factor TFIIF complex (1)
